Structure: ABprppapaa
Species: Caenorhabditis elegans
Database: WormBase anatomy annotations
Description: embryonic cell
Identifier: WBbt:0005876
Parent terms: is a embryonic cell

Genes expressed here (6):
- elt-6 (Transcription factor elt-6): WBPaper00004833
- egl-18 (Putative transcription factor egl-18): WBPaper00004833
- ten-1 (EGF-like domain-containing protein;Teneurin-1;Tox-GHH domain-containing protein): WBPaper00025239
- myrf-2 (Myelin regulatory factor homolog 2, N-terminal): WBPaper00040986
- hcp-3 (Histone H3-like centromeric protein hcp-3): uncertain, WBPaper00005281
- R144.3 (C2H2-type domain-containing protein): WBPaper00040986
